microRNA set: negative regulation of synapse assembly (GO:0051964)
Species: Rattus norvegicus
Database: miEAA, GO Annotations indirect mature

microRNAs (2):
rno-miR-344b-1-3p, rno-miR-144-3p
